Human papillomavirus type 88 E1
Homo sapiens, Enrichr library Virus-Host PPI P-HIPSTer 2020

Set type: human proteins that interact, or are predicted to interact, with a virus or viral protein
Resource: http://phipster.org/

Genes (25):
YWHAH, GRB2, TERF2, ATM, VCP, CTNNB1, VCAM1, YWHAQ, TAP2, YWHAZ, SRC, NPM1, STAT1, BRCA1, YWHAG, ESR1, TERF1, TARS1, TK1, SFN, YWHAE, ELAVL1, YWHAB, STAT3, BAG3
